# RNA polymerase inhibitor activity

Organism: Xenopus tropicalis
Source: Gene Ontology annotations
Aspect: molecular function
Evidence codes: ISS sequence or structural similarity

Binds to and stops, prevents or reduces the activity of RNA polymerase.

Genes annotated directly (1):
- uvssa (UV stimulated scaffold protein A): enables, ISS

Identifier: GO:0140870
Parent terms: is a enzyme inhibitor activity
